Set: panx1
Organism: Homo sapiens
Source: Harmonizome dataset GeneRIF Biological Term Annotations
Set type: biological term
Association: gene-biological term associations from literature-supported statements describing functions of genes
Measurement: association by literature curation
pannexin 1. The protein encoded by this gene belongs to the innexin family. Innexin family members are the structural components of gap junctions. This protein and pannexin 2 are abundantly expressed in central nerve system (CNS) and are coexpressed in various neuronal populations. Studies in Xenopus oocytes suggest that this protein alone and in combination with pannexin 2 may form cell type-specific gap junctions with distinct properties. [provided by RefSeq, Jul 2008] (NCBI Entrez Gene Database, 24145)

Genes (5):
- GJA1 (gap junction protein alpha 1)
- P2RX7 (purinergic receptor P2X 7)
- PANX1 (pannexin 1)
- PANX2 (pannexin 2)
- PANX3 (pannexin 3)
